microRNA set: CLTB
Species: Homo sapiens
Database: miEAA, NPInter mature

microRNAs (7):
- hsa-miR-1225-3p
- hsa-miR-1914-3p
- hsa-miR-1915-3p
- hsa-miR-3150a-3p
- hsa-miR-340-5p
- hsa-miR-646
- hsa-miR-765
